# GATA2-21571218-MEGAKARYOCYTES-HUMAN

Organism: Homo sapiens
Source: Harmonizome dataset ChEA Transcription Factor Binding Site Profiles
Set type: transcription factor binding site profile
Association: gene-transcription factor binding site profile associations from low-throughput or high-throughput transcription factor functional studies
Measurement: association by data aggregation

Genes (1083):
AAGAB, AASS, ABCB11, ABCC1, ABCG1, ABCG5, ABHD5, ABHD6, ABLIM2, ACOT7, ACOX3, ACSBG2, ACSL6, ACSS1, ACTA1, ACTBL2, ACTL7B, ACTN4, ACTR2, ACY1, ADAM11, ADAR, ADARB1, ADCK1, ADGRA1,
ADGRD2, ADGRE1, ADM, ADNP2, ADORA3, AFAP1, AFAP1L2, AFF3, AGAP3, AGO2, AGPAT2, AGPAT3, AGXT, AHNAK, AHRR, AK7, AK8, AKAP10, AKIRIN2, AKNAD1, ALAS1, ALKBH1, ALLC, AMN1, ANAPC16,
ANGPT4, ANKLE2, ANKRD30BL, ANKRD30BP2, ANKRD33B, ANOS1, AOPEP, AP1M1, AP2A2, APBB2, APOD, AQP7P1, ARHGAP12, ARHGAP26, ARHGAP39, ARHGEF10L, ARHGEF18, ARHGEF19, ARHGEF3, ARIH2OS, ARMC5, ARMC9, ARSA, ART1, ART3,
ASCC2, ASIC4, ASS1, ATF6, ATP10A, ATP1B1, ATP4A, ATP5IF1, ATP5MC3, ATP6V0E1, ATP8B2, AUH, B3GNT2, B3GNT7, BACH2, BAGE, BAGE2, BAGE3, BAHCC1, BARHL2, BCL10, BCOR, BCYRN1, BEND7, BICDL1,
BID, BLM, BNIP3L, BOD1, BPTF, BRD3, BRI3, BSN, C15orf40, C1GALT1, C1QTNF9, C2orf76, C4orf50, C5orf24, C5orf46, CACNA1C, CACNA1G, CACNA1H, CACNA2D2, CACNB2, CACNG6, CACUL1, CADM3, CALM1, CALM2,
CAMK4, CAP2, CAPG, CAPN10, CAPN13, CASZ1, CCDC12, CCDC91, CCM2, CCND3, CCNG2, CCR7, CCSAP, CCT6A2P, CCT8L2, CD2, CD248, CD44, CD58, CD99, CDC14A, CDC23, CDC27, CDH23, CDK12,
CDK18, CDKN1A, CDKN2AIP, CDKN3, CDYL, CEBPB, CEP290, CEP95, CFAP46, CFAP70, CHCHD5, CHD3, CHERP, CHID1, CHLSN, CHPT1, CHRM4, CHRNA2, CHRNA9, CHST11, CIMIP6, CIT, CLDN10, CLEC17A, CLGN,
CLIC4, CLIP3, CLK4, CLRN1-AS1, CLU, CMKLR1, CMPK2, CMTR1, CNPY3, COG4, COG6, COL18A1, COL23A1, COLEC11, COTL1, CPEB4, CPNE2, CPOX, CPSF4L, CRBN, CRHR1, CRIP1, CRLF2, CROCC, CROCCP2,
CROCCP3, CRTC3, CRY2, CRYBA4, CSF2RA, CSF2RB, CSGALNACT1, CSMD1, CTDP1, CTTNBP2, CUL2, CWC27, CXCL12, CXCL2, CXXC5, CYB561, CYLD, CYP27B1, CYP2E1, CYP4F2, CYP51A1, CYTOR, DAPK2, DBI, DCAF16,
DCHS1, DCTN4, DCTN6, DDIT4, DDX41, DDX59, DEFB1, DEFB115, DEGS1, DENND3, DENND4A, DGCR6, DGKA, DGKD, DGKZ, DHCR24, DHRS1, DHRS7B, DHX32, DIO3, DIP2C, DLC1, DLG1, DLG4, DLGAP1,
DLK1, DLL1, DNAJB12, DNAJB2, DNAJB8, DNMT3A, DOCK5, DOCK6, DPP6, DPY19L3, DRC8, DRD4, DSCAML1, DTNBP1, DUSP10, DUSP2, DUSP22, DUSP5P1, DUSP7, DUSP8, DYDC2, DYNLL1, DYSF, E2F2, E2F3,
EDARADD, EEF1A1, EEFSEC, EFCAB8, EFHD2, EFNA5, EHBP1, EHD1, EIF2AK3, EIF2AK4, EIF4ENIF1, ELF4, ELMOD2, ELOVL5, ELOVL6, EML4, EML6, ENKUR, ENTPD5, EPC1, EPCAM, EPHA10, EPHA2, EPHX2, EPM2AIP1,
EPPK1, EPS8, ERICH1, ERO1B, ERRFI1, ESPN, ESPNP, EVC2, EVL, EXD3, EXOC7, EXOG, EXOSC2, FADS2, FADS6, FAIM2, FAM110A, FAM120B, FAM124B, FAM149A, FAM193B, FAM197Y2, FAM20B, FANK1, FAR2,
FBLN2, FBRSL1, FBXO25, FBXO28, FCHSD2, FGD3, FGF23, FGF6, FGFR3, FGR, FIS1, FKBP1AP1, FLCN, FLI1, FLJ36000, FOS, FOXK2, FRG1, FRG1BP, FRG2, FRG2C, FSTL4, FUNDC2, FURIN, FUT8,
GADD45G, GALNT10, GALNT14, GALNT2, GAR1, GAS6, GATA1, GATA2, GATA4, GATA5, GATA6, GATAD2A, GATAD2B, GCNT2, GDAP1, GDF10, GDF6, GFOD1, GFRA3, GGA3, GINS3, GLYCAM1, GMPR, GNA12, GNAI1,
GNAQ, GNB1L, GNG7, GOLGA3, GOLGB1, GPATCH2L, GPHN, GPN3, GPR135, GPR137B, GPR26, GPR39, GPR6, GPRIN1, GPRIN2, GPX1, GRID1, GRK6, GSC2, GSDMD, GSR, GSTA4, GTF2IRD2B, H2BC5, H2BC8,
H2BC9, H4C4, HAUS5, HCFC2, HDAC11, HDAC7, HELT, HES1, HES5, HINT1, HIRA, HIVEP1, HK1, HLTF, HMG20B, HMGB2, HMGN2, HNRNPA1P10, HNRNPL, HOXB4, HPCAL4, HPSE2, HR, HRH3, HSP90AA1,
HSPH1, HTR3C, HTR3E, HTR4, HTT, HYCC1, HYDIN, ICAM4, ICAM5, ID3, IDE, IDS, IER5, IFI44, IFI6, IFIT2, IFNA14, IFNA5, IGF1R, IGF2R, IGFBP3, IGSF3, IGSF9B, IKZF1, IL12B,
IL13, IL16, IL3, IL32, IL6R, IL9R, INF2, ING2, INKA2, INPP1, INSIG1, INSM2, INTS4P2, IPO7, IQCB1, IQCE, IRF2BPL, IRF8, ISG20L2, ISOC2, ISYNA1, ITGA7, ITGA8, ITGA9, ITGAM,
ITGB5, ITPK1, ITPR1, IYD, IZUMO1R, JAK2, JMY, JUN, KCNIP2, KCNJ12, KCNJ9, KCNQ1, KCNS2, KDM1A, KDM4B, KDM5B, KDM6B, KHDRBS1, KIAA1549, KIF14, KLC2, KLF10, KLF2, KLF9, KLHDC7A,
KMT5B, KMT5C, KNDC1, KRAS, KREMEN1, KSR1, LACRT, LAMP1, LARGE2, LASP1, LAX1, LBX2, LCMT2, LCNL1, LCOR, LCORL, LDLRAD3, LDLRAD4, LEP, LETM1, LFNG, LHX6, LINC00518, LINC00523, LINC00588,
LINC02693, LIPA, LMBR1L, LMF1, LMNA, LMX1A, LMX1B, LNPK, LOC100128239, LOC100272217, LOC100288778, LOC100294362, LOC146481, LOC148709, LOC220729, LOC283914, LOC284412, LOC284837, LOC285593, LOC441666, LOC642852, LOC650226, LOC654342, LOC728323, LOC730668,
LOC90246, LONRF2, LPCAT1, LRFN2, LRIG2, LRP12, LRP8, LRRC27, LRRC74A, LSM14B, MAB21L4, MACROD1, MAD1L1, MAD2L1BP, MAMDC2, MAN2B1, MAN2B2, MAP1A, MAP2K2, MAP2K3, MAP3K3, MAP3K5, MAPKAPK3, MAPRE2, MARCHF8,
MARK4, MAT2A, MATN1, MBLAC2, MC2R, MCF2L2, MCM3, MEAK7, MED15, MEF2D, MEGF6, MELTF, MEPE, METTL25B, METTL6, MFSD1, MFSD12, MGLL, MIAT, MICAL2, MIR1-1HG, MIR101-2, MIR135B, MIR142, MIR146A,
MIR153-1, MIR1915HG, MIR196B, MIR200C, MIR223, MIR570, MIR922, MIR935, MMEL1, MMP10, MMP2, MMP8, MNDA, MNMIP1, MNT, MROH1, MRPS27, MSI2, MSLNL, MST1P2, MTHFS, MTOR, MTRFR, MTSS1, MUC2,
MUC20, MUC6, MVB12B, MXI1, MYH13, MYH9, MYL10, MYO18A, MYO5B, MYO9B, MYOM2, MYORG, MYT1L, NARF, NAV2, NBPF1, NBPF10, NCAPG, NCDN, NCF4, NDUFB7, NEAT1, NEUROD2, NF2, NFE2,
NFKBIB, NFYB, NHSL1, NHSL3, NID1, NINJ1, NIPSNAP1, NKD2, NLRC5, NMRK1, NOBOX, NOL4L, NOS1, NOS3, NOTCH2NLA, NPBWR1, NPDC1, NPEPPS, NPHP4, NPTX1, NPY4R, NRXN2, NSUN6, NTM, NTN1,
NUDT16L2P, NUP210, NXPE3, OBSCN, OLFM2, ONECUT3, OPRL1, OR1J1, OR1K1, OR4C46, OR4F16, OR4F21, OR6N2, OR7E91P, OSBPL2, OXNAD1, OXTR, P2RX4, P2RY2, PAQR8, PARN, PARVB, PBX1, PCBD2, PCBP3,
PCDH1, PCK2, PCSK5, PCSK6, PDCL, PDCL3, PDE4DIP, PDE9A, PEX10, PEX16, PGBD2, PHF5A, PHRF1, PIAS4, PIEZO1, PIEZO2, PIK3AP1, PIP5K1B, PKDCC, PKP1, PLB1, PLCB2, PLCG2, PLCH2, PLIN4,
PLIN5, PLPPR4, PLTP, PLXDC2, PLXNA1, PM20D1, PNMA2, PNMT, PNOC, POC1A, POLA1, POLG, POLR3GL, PPFIBP2, PPIE, PPP1R17, PPP1R21, PPP1R3A, PPP1R9B, PPP2R2A, PPP2R3B, PPP4R1L, PRCC, PRKCB, PRKCQ,
PRKRIP1, PRLHR, PRMT2, PRMT2IP, PRPF6, PRPSAP2, PRSS54, PRXL2A, PSD2, PSD4, PSMD14, PSMD2, PSMD3, PSMG1, PSPC1, PSPH, PTAFR, PTGDR, PTGR2, PTGS1, PTH2, PTP4A2, PTPN6, PTPRF, PTPRK,
PTPRN2, PVT1, QPCT, RAB11A, RAB1A, RAB27B, RAB33A, RAB6B, RABEP1, RAD50, RAPGEF5, RARRES1, RASA3, RASGRP4, RBFA, RBM15, RBM27, RBM28, RBPMS, RCAN3, REST, RFC1, RFX1, RFX2, RFX3,
RGS3, RHEX, RHOH, RHPN1, RIC1, RNASE1, RNASE3, RNASE7, RNASE8, RNASET2, RNF138, RNF145, RNF170, RNF187, RNF2, RNF213, RNF217, RNF220, RNF6, RNGTT, RPH3AL, RPL29, RPS24, RPS6KA1, RPUSD4,
RREB1, RRP7A, RSBN1L, RSPO4, RTBDN, RTL10, RUNDC3A, RUNX3, RUVBL1, RXRA, RYBP, SACK1F, SCAND1, SCNN1D, SDF2L1, SDHAP2, SEC14L1, SEMA3D, SEMA4D, SEMA6A, SENP2, SENP5, SEPTIN9, SERP2, SERPINE1,
SGSH, SH2B3, SH2D6, SH3BP5, SH3GLB2, SH3PXD2A, SHANK2, SHANK3, SHLD2P3, SHOX, SIGLEC7, SIRT2, SLC17A5, SLC17A7, SLC1A5, SLC20A1, SLC22A2, SLC22A23, SLC25A1, SLC25A30, SLC27A3, SLC2A14, SLC2A3, SLC2A6, SLC35C1,
SLC35F3, SLC36A1, SLC4A1, SLC52A3, SLC7A5, SLC8A1, SLC8A2, SLC9B1, SLIRP, SMARCA5, SMC5, SMIM3, SMYD3, SNAP23, SNAR-B2, SNAR-E, SNCB, SNED1, SNORA38B, SNORA77, SNRPD1, SNTB2, SNTG2, SNUPN, SNX2,
SOCS1, SOCS3, SORBS1, SORBS2, SOX8, SPAG4, SPATS2, SPECC1, SPEN, SPP1, SPPL2B, SPRED2, SRCIN1, SRP72, SRRM1, SRSF3, SRXN1, SSH3, ST3GAL1, ST8SIA6, STARD7, STING1, STK39, STOX2, SUPT4H1,
SURF4, SUZ12P1, SYF2, SYNC, TAB3, TAF11, TAF4, TASOR2, TBC1D13, TBC1D29P, TBC1D4, TBCA, TBCD, TCF15, TCF3, TECPR1, TENM4, TESPA1, TEX261, TFF3, TK2, TLE6, TMC1, TMED10, TMEM105,
TMEM106A, TMEM106B, TMEM107, TMEM132E, TMEM175, TMEM179, TMEM229B, TMEM240, TMEM41B, TMEM52B, TMEM72, TMEM80, TNFAIP8, TNFRSF14, TNFSF10, TNFSF15, TNFSF8, TNPO1, TNPO2, TNRC6B, TNS4, TOP1MT, TOX, TP53TG3, TP53TG3B,
TPO, TRAF4, TRANK1, TRIB1, TRIM11, TRIM56, TRIP13, TSC22D1, TSLIG3A, TSNAX, TSNAX-DISC1, TSPAN14, TSPAN5, TSPOAP1, TSPY4, TTC23L, TTLL1, TTLL10, TUBB7P, TVP23B, TXNDC15, TXNIP, TXNL4A, TXNRD2, U2AF2,
UBASH3B, UBC, UBE2D2, UBE2MP1, UBTD1, UCA1, ULK3, UMODL1, UNC119, UNC13D, UNC5A, UNC5B, USF1, USP14, USP22, USP4, USP53, VAMP4, VAV2, VMP1, VPS13C, VPS37A, VSX1, VTI1A, WDR1,
WDR20, WNK2, WNT3, WWOX, WWP1, XKR5, XKR7, ZBTB20, ZBTB46, ZBTB48, ZBTB7A, ZC3H14, ZC3H3, ZC3H7B, ZCCHC3, ZDHHC20, ZDHHC7, ZFPM1, ZFR, ZG16B, ZMAT4, ZMIZ1, ZNF180, ZNF219, ZNF229,
ZNF285, ZNF292, ZNF295-AS1, ZNF331, ZNF354A, ZNF414, ZNF428, ZNF433, ZNF48, ZNF492, ZNF521, ZNF526, ZNF540, ZNF552, ZNF595, ZNF609, ZNF623, ZNF628, ZNF668, ZNF670, ZNF679, ZNF692, ZNF707, ZNF708, ZNF710,
ZNF717, ZNF718, ZNF74, ZNF77, ZNF823, ZNF843, ZNF875, ZSCAN10

Study: PMID:21571218
